# H2AFY

Organism: Homo sapiens
Source: miEAA, miRTarBase mature

microRNAs (10):
hsa-miR-100-5p, hsa-miR-148b-3p, hsa-miR-155-5p, hsa-miR-181a-5p, hsa-miR-4261, hsa-miR-484, hsa-miR-548av-3p, hsa-miR-548g-3p, hsa-miR-615-3p, hsa-miR-875-3p
